# GO0007566 embryo implantation

Organism: Mus musculus
Source: miEAA, miRWalk GO mature

microRNAs (16):
- mmu-miR-101a-3p
- mmu-miR-124-3p
- mmu-mir-132
- mmu-miR-132-3p
- mmu-miR-149-5p
- mmu-miR-17-5p
- mmu-miR-199a-3p
- mmu-miR-204-5p
- mmu-miR-212-3p
- mmu-miR-21a-5p
- mmu-miR-301b-3p
- mmu-miR-320-3p
- mmu-miR-324-3p
- mmu-miR-340-5p
- mmu-miR-541-5p
- mmu-miR-7b-5p
